Organism: Mus musculus
Source: MSigDB 2026.2.Mm, GO biological process

Members (7):
Lrrc8a, Lrrc8b, Lrrc8c, Lrrc8e, Shoc2, Slc19a1, Slc46a2

Gene list: GOBP_CYCLIC_GMP_AMP_TRANSMEMBRANE_IMPORT_ACROSS_PLASMA_MEMBRANE
cyclic-GMP-AMP transmembrane import across plasma membrane
Exact source: GO:0140361
